NFE2L2 (NFE2 like bZIP transcription factor 2) (part 1 of 4)
Homo sapiens, TFLink, small- and large-scale evidence

Targets (10971):
AAAS, AACS, AAGAB, AAK1, AAMDC, AAMP, AANAT, AAR2, AARS1, AARS2, AARSD1, AASDH, AATF, ABAT, ABCA3, ABCA5, ABCA7, ABCB10, ABCB11, ABCB6, ABCB7, ABCB8, ABCB9, ABCC1, ABCC10,
ABCC12, ABCC3, ABCC4, ABCC5, ABCD1, ABCD3, ABCD4, ABCF1, ABCF2, ABCF3, ABCG2, ABHD1, ABHD10, ABHD11, ABHD12, ABHD13, ABHD14A, ABHD14A-ACY1, ABHD14B, ABHD15, ABHD16A, ABHD17A, ABHD17B, ABHD18, ABHD2,
ABHD3, ABHD4, ABHD5, ABI1, ABI2, ABITRAM, ABL1, ABLIM2, ABLIM3, ABR, ABRAXAS2, ABT1, ABTB2, ABTB3, ACAA1, ACAA2, ACACA, ACAD10, ACAD8, ACAD9, ACADL, ACADM, ACADS, ACADSB, ACADVL,
ACAP2, ACAP3, ACAT1, ACAT2, ACBD3, ACBD4, ACBD5, ACBD6, ACD, ACE, ACE2, ACER2, ACER3, ACHE, ACIN1, ACKR2, ACLY, ACO1, ACO2, ACOT13, ACOT7, ACOT8, ACOX1, ACOX2, ACOX3,
ACP1, ACP2, ACP3, ACSF2, ACSF3, ACSL3, ACSL4, ACSL6, ACSM4, ACTA2, ACTB, ACTG1, ACTL6A, ACTL6B, ACTMAP, ACTN1, ACTN3, ACTN4, ACTR10, ACTR1A, ACTR1B, ACTR2, ACTR3, ACTR3B, ACTR3C,
ACTR5, ACTR8, ACVR1, ACVR1C, ACVR2A, ACVR2B, ACVRL1, ACY1, ACY3, ACYP1, ACYP2, ADAM10, ADAM15, ADAM17, ADAM23, ADAM8, ADAM9, ADAMTS1, ADAMTS14, ADAMTS15, ADAMTS17, ADAMTS3, ADAMTS4, ADAMTS6, ADAMTS7,
ADAMTSL4, ADAMTSL5, ADAP2, ADAR, ADARB1, ADAT1, ADAT2, ADAT3, ADCK1, ADCK2, ADCK5, ADCY6, ADCY7, ADCY9, ADD1, ADD2, ADGRA3, ADGRB1, ADGRB3, ADGRD1, ADGRD2, ADGRE3, ADGRE5, ADGRF2P, ADGRF3,
ADGRG1, ADGRG3, ADGRG6, ADGRL2, ADGRV1, ADH5, ADHFE1, ADIPOR1, ADIPOR2, ADIRF, ADK, ADM, ADNP, ADNP2, ADO, ADORA2A, ADORA2B, ADORA3, ADPGK, ADPRH, ADPRHL1, ADPRM, ADPRS, ADRA1A, ADRA1B,
ADRA2A, ADRA2B, ADRM1, ADSL, ADSS1, ADSS2, AEN, AFDN, AFF1, AFF4, AFG1L, AFG2A, AFG2B, AFG3L2, AFMID, AFP, AFTPH, AGA, AGAP1, AGAP3, AGBL2, AGBL3, AGBL5, AGFG1, AGFG2,
AGK, AGL, AGO1, AGO2, AGO3, AGO4, AGPAT1, AGPAT2, AGPAT4, AGPAT5, AGPS, AGR2, AGRN, AGTRAP, AHCTF1, AHCY, AHCYL1, AHCYL2, AHI1, AHNAK, AHNAK2, AHR, AHSA1, AHSA2P, AHSP,
AIDA, AIF1, AIF1L, AIFM1, AIFM2, AIFM3, AIG1, AIMP1, AIMP2, AIP, AIRIM, AJAP1, AJM1, AJUBA, AK1, AK2, AK3, AK5, AK6, AK7, AK9, AKAP1, AKAP11, AKAP17A, AKAP19,
AKAP3, AKAP6, AKAP7, AKAP8, AKAP8L, AKAP9, AKIP1, AKIRIN1, AKIRIN2, AKNAD1, AKR1A1, AKR1B1, AKR1B10, AKR1B15, AKR1C1, AKR1C2, AKR1C3, AKR1D1, AKR7A2, AKT1, AKT1S1, AKT2, AKTIP, ALAD, ALAS1,
ALCAM, ALDH16A1, ALDH18A1, ALDH1A1, ALDH1A2, ALDH1B1, ALDH1L1, ALDH2, ALDH3A1, ALDH3A2, ALDH3B1, ALDH4A1, ALDH5A1, ALDH6A1, ALDH7A1, ALDOA, ALG1, ALG10, ALG10B, ALG11, ALG13, ALG14, ALG2, ALG3, ALG5,
ALG6, ALG8, ALG9, ALK, ALKAL2, ALKBH1, ALKBH2, ALKBH3, ALKBH4, ALKBH5, ALKBH6, ALKBH7, ALKBH8, ALMS1, ALOX15, ALOXE3, ALPL, ALS2, ALYREF, AMACR, AMBN, AMBP, AMBRA1, AMD1, AMDHD1,
AMDHD2, AMER1, AMIGO1, AMIGO2, AMN1, AMOTL2, AMPD3, AMZ2, ANAPC11, ANAPC13, ANAPC15, ANAPC16, ANAPC2, ANAPC4, ANAPC5, ANAPC7, ANG, ANGEL1, ANGEL2, ANGPT1, ANGPTL1, ANGPTL4, ANK3, ANKAR, ANKFY1,
ANKH, ANKHD1, ANKHD1-EIF4EBP3, ANKIB1, ANKLE2, ANKMY1, ANKMY2, ANKRA2, ANKRD1, ANKRD10, ANKRD11, ANKRD12, ANKRD13A, ANKRD13B, ANKRD13C, ANKRD13C-DT, ANKRD13D, ANKRD16, ANKRD17, ANKRD18A, ANKRD18B, ANKRD2, ANKRD23, ANKRD24, ANKRD26,
ANKRD27, ANKRD28, ANKRD29, ANKRD31, ANKRD33, ANKRD33B, ANKRD34A, ANKRD36, ANKRD36B, ANKRD37, ANKRD39, ANKRD40, ANKRD42, ANKRD45, ANKRD46, ANKRD49, ANKRD50, ANKRD54, ANKRD62, ANKRD63, ANKRD7, ANKRD9, ANKS1A, ANKS3, ANKUB1,
ANKZF1, ANLN, ANO10, ANO5, ANO6, ANO7, ANO8, ANP32A, ANP32B, ANP32D, ANP32E, ANTKMT, ANTXR1, ANTXR2, ANTXRL, ANXA1, ANXA11, ANXA2, ANXA2R, ANXA4, ANXA5, ANXA6, ANXA7, AOC2, AOPEP,
AP1AR, AP1G1, AP1M1, AP1M2, AP1S1, AP1S2, AP2A1, AP2A2, AP2B1, AP2M1, AP2S1, AP3B1, AP3D1, AP3M1, AP3M2, AP3S1, AP3S2, AP4B1, AP4E1, AP4M1, AP4S1, AP5B1, AP5M1, AP5S1, AP5Z1,
APAF1, APBA1, APBA3, APBB2, APBB3, APC, APC2, APEH, APEX1, APEX2, API5, APIP, APLF, APLNR, APLP2, APMAP, APOA1, APOA2, APOB, APOBEC1, APOBEC3A, APOBEC3C, APOBEC3D, APOC1, APOC2,
APOE, APOL2, APOL3, APOLD1, APOM, APOO, APOOL, APPBP2, APPL1, APPL2, APRT, APTX, AQP1, AQP10, AQP11, AQP6, AQR, ARAF, ARAP1, ARAP3, ARB2A, ARC, ARCN1, AREG, AREL1,
ARF1, ARF3, ARF4, ARF5, ARF6, ARFGAP1, ARFGAP2, ARFGEF1, ARFGEF2, ARFIP1, ARFIP2, ARFRP1, ARG2, ARGLU1, ARHGAP1, ARHGAP10, ARHGAP11A, ARHGAP11B, ARHGAP12, ARHGAP17, ARHGAP18, ARHGAP19, ARHGAP21, ARHGAP22, ARHGAP23,
ARHGAP25, ARHGAP26, ARHGAP30, ARHGAP32, ARHGAP33, ARHGAP40, ARHGAP45, ARHGAP5, ARHGDIA, ARHGEF1, ARHGEF11, ARHGEF12, ARHGEF16, ARHGEF17, ARHGEF18, ARHGEF19, ARHGEF2, ARHGEF25, ARHGEF26, ARHGEF3, ARHGEF37, ARHGEF40, ARHGEF7, ARID1A, ARID1B,
ARID2, ARID3A, ARID3B, ARID4A, ARID4B, ARID5A, ARIH1, ARIH2, ARK2N, ARL1, ARL13B, ARL14EP, ARL15, ARL16, ARL2, ARL2-SNX15, ARL2BP, ARL3, ARL4A, ARL4C, ARL4D, ARL5A, ARL5B, ARL6, ARL6IP1,
ARL6IP5, ARL6IP6, ARL8A, ARL8B, ARMC1, ARMC10, ARMC12, ARMC2, ARMC5, ARMC6, ARMC7, ARMCX5, ARMH1, ARMH3, ARMH4, ARNT, ARPC1A, ARPC1B, ARPC2, ARPC3, ARPC4, ARPC4-TTLL3, ARPC5, ARPC5L, ARPP19,
ARRB1, ARRB2, ARRDC1, ARRDC2, ARRDC3, ARRDC4, ARSB, ARSI, ARSK, ART3, ART4, ART5, ARV1, ARVCF, ASAH1, ASAH2B, ASAP1, ASAP2, ASAP3, ASB1, ASB13, ASB16, ASB3, ASB5, ASB6,
ASB7, ASB8, ASB9, ASCC2, ASCC3, ASDURF, ASF1A, ASF1B, ASH1L, ASH2L, ASIC1, ASL, ASMTL, ASNS, ASNSD1, ASPH, ASPHD1, ASPM, ASPSCR1, ASS1, ASXL1, ASXL2, ATAD1, ATAD2, ATAD2B,
ATAD3A, ATAD3B, ATAD5, ATF1, ATF2, ATF3, ATF4, ATF5, ATF6, ATF6B, ATF7, ATF7-NPFF, ATF7IP, ATG10, ATG101, ATG12, ATG13, ATG14, ATG16L2, ATG2A, ATG2B, ATG3, ATG4A, ATG4B, ATG4C,
ATG4D, ATG5, ATG7, ATG9A, ATG9B, ATIC, ATL1, ATL2, ATL3, ATM, ATMIN, ATN1, ATOH8, ATOSA, ATOSB, ATP10D, ATP11A, ATP11B, ATP13A1, ATP13A2, ATP13A3, ATP13A4, ATP1A3, ATP1B1, ATP1B3,
ATP23, ATP2A2, ATP2A3, ATP2B1, ATP2B4, ATP2C1, ATP5F1A, ATP5F1B, ATP5F1C, ATP5F1D, ATP5F1E, ATP5IF1, ATP5MC1, ATP5MC2, ATP5MC3, ATP5ME, ATP5MF, ATP5MF-PTCD1, ATP5MG, ATP5MK, ATP5PB, ATP5PD, ATP5PF, ATP5PO, ATP6AP1,
ATP6AP1L, ATP6AP2, ATP6V0A1, ATP6V0A2, ATP6V0C, ATP6V0D1, ATP6V0E2, ATP6V1A, ATP6V1B2, ATP6V1C1, ATP6V1D, ATP6V1E1, ATP6V1E2, ATP6V1F, ATP6V1G1, ATP6V1G2-DDX39B, ATP7A, ATP7B, ATP8A1, ATP8B1, ATP8B2, ATP8B3, ATP8B4, ATP9B, ATPAF1,
ATPAF2, ATPSCKMT, ATR, ATRAID, ATRIP, ATRN, ATRX, ATXN1, ATXN10, ATXN1L, ATXN2, ATXN2L, ATXN3, ATXN7L1, ATXN7L3, ATXN7L3B, AUH, AUNIP, AUP1, AURKA, AURKAIP1, AURKB, AUTS2, AVL9, AVPI1,
AVPR2, AXDND1, AXIN1, AXIN2, AXL, AZI2, AZIN1, AZIN2, AZU1, B2M, B3GALNT2, B3GALT4, B3GALT6, B3GAT1, B3GAT3, B3GLCT, B3GNT2, B3GNT3, B3GNT4, B3GNT7, B4GALNT1, B4GALT1, B4GALT3, B4GALT4, B4GALT5,
B4GALT7, B4GAT1, B9D1, B9D2, BABAM1, BABAM2, BACE1, BACH1, BACH2, BAD, BAG1, BAG2, BAG3, BAG4, BAG5, BAG6, BAHCC1, BAHD1, BAIAP2, BAIAP2L1, BAK1, BAMBI, BANF1, BAP1, BAP18,
BARD1, BARHL1, BARX1, BATF2, BAX, BAZ1B, BAZ2A, BBIP1, BBLN, BBOF1, BBOX1, BBS1, BBS10, BBS12, BBS2, BBS4, BBS7, BBS9, BBX, BCAM, BCAN, BCAP29, BCAP31, BCAR3, BCAS1,
BCAS2, BCAS3, BCAS4, BCAT1, BCAT2, BCCIP, BCDIN3D, BCKDHA, BCKDHB, BCKDK, BCL10, BCL11A, BCL2, BCL2A1, BCL2L1, BCL2L11, BCL2L12, BCL2L13, BCL2L2, BCL3, BCL6, BCL6B, BCL7B, BCL7C, BCL9,
BCL9L, BCLAF1, BCO1, BCR, BCS1L, BDKRB2, BDNF, BDP1, BECN1, BEND3, BEND6, BEST1, BEST3, BET1, BET1L, BEX4, BFAR, BFSP1, BHLHA9, BHLHE40, BICD1, BICD2, BICDL1, BICRA, BICRAL,
BIN1, BIN3, BIRC2, BIRC3, BIRC5, BIRC6, BIVM, BIVM-ERCC5, BKGD, BLCAP, BLM, BLMH, BLOC1S1, BLOC1S2, BLOC1S3, BLOC1S4, BLOC1S5, BLOC1S5-TXNDC5, BLOC1S6, BLTP1, BLTP3A, BLTP3B, BLVRA, BLZF1, BMAL1,
BMF, BMI1, BMP1, BMP2K, BMP6, BMPER, BMPR1A, BMPR1B, BMPR2, BMS1, BNC2, BNIP1, BNIP2, BNIP3, BNIP3L, BOD1, BOD1L1, BOLA1, BOLA3, BOP1, BORA, BORCS5, BORCS6, BORCS7, BORCS7-ASMT,
BORCS8, BPGM, BPHL, BPNT1, BPNT2, BPTF, BRAF, BRAP, BRAT1, BRCA1, BRCA2, BRCC3, BRD10, BRD2, BRD3, BRD3OS, BRD4, BRD8, BRD9, BRF2, BRI3, BRIP1, BRIX1, BRK1, BRMS1,
BRMS1L, BROX, BRPF1, BRPF3, BRSK1, BRWD1, BRWD3, BSCL2, BSDC1, BSG, BSN, BSND, BST2, BTAF1, BTBD1, BTBD10, BTBD19, BTBD2, BTBD3, BTBD7, BTBD9, BTF3, BTF3L4, BTG1, BTG2,
BTG3, BTK, BTRC, BUB1, BUB1B, BUB3, BUD13, BUD23, BUD31, BYSL, BZW2, C10orf143, C10orf53, C10orf67, C10orf71, C11orf21, C11orf24, C11orf40, C11orf52, C11orf65, C11orf68, C11orf71, C11orf91, C11orf96, C11orf98,
C12orf43, C12orf56, C12orf57, C12orf60, C12orf76, C14orf119, C14orf93, C15orf40, C15orf61, C16orf46, C16orf86, C16orf95, C17orf100, C17orf113, C17orf58, C17orf75, C18orf21, C18orf32, C18orf54, C19orf12, C19orf25, C19orf33, C19orf38, C19orf44, C19orf47,
C19orf48P, C19orf53, C19orf67, C19orf73, C19orf84, C1GALT1C1, C1GALT1C1L, C1orf105, C1orf116, C1orf122, C1orf159, C1orf167, C1orf174, C1orf198, C1orf210, C1orf216, C1orf232, C1orf50, C1orf52, C1orf53, C1orf56, C1orf74, C1QC, C1QL4, C1QTNF6,
C1QTNF7, C1QTNF9B, C1R, C1RL, C1S, C2, C20orf141, C20orf203, C21orf58, C21orf91, C22orf23, C22orf31, C22orf39, C22orf46P, C2CD2, C2CD2L, C2CD3, C2CD4A, C2CD4D, C2CD5, C2orf42, C2orf68, C2orf69, C2orf76, C2orf81,
C2orf92, C3AR1, C3orf18, C3orf38, C3orf52, C3orf85, C3orf86P, C4orf33, C4orf46, C4orf50, C4orf51, C5orf15, C5orf22, C5orf24, C5orf34, C5orf47, C5orf67, C6orf120, C6orf136, C6orf47, C6orf52, C6orf58, C6orf62, C6orf89, C7orf25,
C7orf57, C8G, C8orf33, C8orf44, C8orf48, C8orf58, C8orf74, C8orf76, C8orf82, C9, C9orf40, C9orf43, C9orf72, C9orf78, C9orf85, CA11, CA12, CA14, CA2, CA5B, CA8, CAAP1, CAB39, CAB39L, CABIN1,
CABLES2, CABP1, CABYR, CACFD1, CACNA1A, CACNA1C, CACNA1D, CACNA1F, CACNA1G, CACNA1S, CACNA2D4, CACNB3, CACNG7, CACNG8, CACTIN, CACUL1, CACYBP, CAD, CAGE1, CALCOCO1, CALCOCO2, CALHM4, CALHM5, CALM1, CALM2,
CALM3, CALML4, CALR, CALR3, CALU, CAMK2D, CAMK2G, CAMK2N1, CAMKMT, CAMLG, CAMSAP1, CAMSAP2, CAMTA1, CAMTA2, CAND1, CAND2, CANT1, CANX, CAP1, CAPG, CAPN10, CAPN14, CAPN15, CAPN2, CAPN5,
CAPN7, CAPN8, CAPNS1, CAPRIN1, CAPRIN2, CAPS, CAPS2, CAPZA1, CAPZB, CARD11, CARD19, CARD6, CARD8, CARD9, CARF, CARHSP1, CARM1, CARMIL1, CARMIL2, CARNMT1, CARS1, CARS2, CASC3, CASD1, CASK,
CASKIN2, CASP2, CASP3, CASP4, CASP6, CASP7, CASP8, CASP9, CASS4, CAST, CASTOR1, CASTOR3P, CASZ1, CAT, CATIP, CATSPER1, CATSPER4, CATSPERD, CATSPERE, CATSPERG, CAV1, CAVIN2, CAVIN3, CBARP, CBFA2T2,
CBFA2T3, CBFB, CBL, CBLL1, CBLN3, CBR1, CBR3, CBR4, CBX1, CBX2, CBX3, CBX4, CBX5, CBX6, CBX7, CBX8, CBY1, CC2D1A, CC2D1B, CC2D2B, CCAR1, CCAR2, CCDC102A, CCDC102B, CCDC106,
CCDC107, CCDC116, CCDC117, CCDC12, CCDC121, CCDC122, CCDC124, CCDC125, CCDC126, CCDC127, CCDC13, CCDC134, CCDC137, CCDC138, CCDC14, CCDC142, CCDC146, CCDC148, CCDC149, CCDC15, CCDC150, CCDC152, CCDC157, CCDC159, CCDC163,
CCDC167, CCDC169, CCDC171, CCDC174, CCDC175, CCDC181, CCDC183, CCDC186, CCDC190, CCDC191, CCDC194, CCDC22, CCDC24, CCDC25, CCDC28A-AS1, CCDC3, CCDC32, CCDC34, CCDC38, CCDC39, CCDC40, CCDC43, CCDC47, CCDC51, CCDC57,
CCDC59, CCDC6, CCDC61, CCDC66, CCDC69, CCDC7, CCDC71, CCDC71L, CCDC77, CCDC78, CCDC8, CCDC82, CCDC83, CCDC85A, CCDC85B, CCDC85C, CCDC86, CCDC87, CCDC88A, CCDC88B, CCDC88C, CCDC90B, CCDC91, CCDC92, CCDC93,
CCDC97, CCDC9B, CCHCR1, CCL25, CCL26, CCL27, CCM2, CCN1, CCN2, CCN3, CCNA2, CCNB1, CCNB2, CCNC, CCND1, CCND2, CCND3, CCNDBP1, CCNE1, CCNE2, CCNF, CCNG1, CCNG2, CCNH, CCNI,
CCNI2, CCNJ, CCNJL, CCNK, CCNL1, CCNL2, CCNO, CCNT1, CCNT2, CCNY, CCNYL1, CCP110, CCPG1, CCR10, CCR3, CCR4, CCRL2, CCS, CCSER2, CCT2, CCT4, CCT5, CCT6A, CCT6B, CCT7,
CCT8, CD109, CD151, CD164, CD22, CD248, CD274, CD2AP, CD2BP2, CD300LG, CD320, CD3D, CD3G, CD40, CD44, CD46, CD47, CD52, CD53, CD55, CD58, CD59, CD63, CD68, CD69,
CD70, CD72, CD80, CD82, CD8A, CD99L2, CDA, CDADC1, CDAN1, CDC123, CDC14B, CDC16, CDC20, CDC23, CDC25A, CDC25B, CDC25C, CDC26, CDC27, CDC34, CDC37, CDC37L1, CDC40, CDC42, CDC42BPA,
CDC42BPG, CDC42EP1, CDC42EP2, CDC42EP4, CDC42SE1, CDC42SE2, CDC45, CDC50A, CDC5L, CDC7, CDC73, CDCA2, CDCA3, CDCA4, CDCA5, CDCA7, CDCA8, CDH1, CDH19, CDH2, CDH23, CDH24, CDH26, CDHR2, CDHR3,
CDIN1, CDIP1, CDIPT, CDK1, CDK11A, CDK11B, CDK12, CDK13, CDK14, CDK16, CDK17, CDK18, CDK19, CDK2AP2, CDK3, CDK4, CDK5, CDK5R1, CDK5RAP1, CDK5RAP2, CDK5RAP3, CDK6, CDK7, CDK8, CDK9,
CDKAL1, CDKL2, CDKL3, CDKL4, CDKN1A, CDKN1B, CDKN1C, CDKN2A, CDKN2AIP, CDKN2B, CDKN2C, CDKN2D, CDKN3, CDR2, CDR2L, CDS2, CDT1, CDV3, CDYL, CEBPA, CEBPB, CEBPD, CEBPE, CEBPZ, CEBPZOS,
CECR2, CELF1, CELF3, CELF6, CELSR1, CELSR2, CELSR3, CEMIP2, CEMP1, CENATAC, CEND1, CENPA, CENPB, CENPBD1P, CENPC, CENPE, CENPF, CENPH, CENPI, CENPK, CENPL, CENPM, CENPN, CENPO, CENPP,
CENPQ, CENPS, CENPS-CORT, CENPT, CENPU, CENPV, CENPW, CEP104, CEP112, CEP120, CEP131, CEP135, CEP152, CEP162, CEP170, CEP170B, CEP19, CEP192, CEP20, CEP250, CEP290, CEP295, CEP350, CEP43, CEP44,
CEP55, CEP57, CEP57L1, CEP63, CEP68, CEP70, CEP72, CEP76, CEP78, CEP83, CEP85, CEP85L, CEP89, CEP95, CEPT1, CERCAM, CERS2, CERS5, CERS6, CES2, CES3, CETN1, CETN2, CETN3, CFAP107,
CFAP119, CFAP144, CFAP184, CFAP20, CFAP206, CFAP210, CFAP221, CFAP298, CFAP298-TCP10L, CFAP299, CFAP36, CFAP410, CFAP418, CFAP43, CFAP45, CFAP52, CFAP54, CFAP57, CFAP58, CFAP61, CFAP68, CFAP69, CFAP74, CFAP91, CFAP96,
CFAP97D1, CFAP99, CFDP1, CFH, CFL1, CFL2, CFLAR, CFTR, CGGBP1, CGRRF1, CHAC2, CHADL, CHAF1A, CHAF1B, CHAMP1, CHCHD1, CHCHD10, CHCHD2, CHCHD3, CHCHD4, CHCHD5, CHCHD6, CHCHD7, CHCT1, CHD1,
CHD1L, CHD2, CHD4, CHD6, CHD8, CHD9, CHEK2, CHERP, CHFR, CHGB, CHI3L2, CHIT1, CHKA, CHKB-CPT1B, CHLSN, CHM, CHML, CHMP1A, CHMP1B, CHMP2A, CHMP2B, CHMP3, CHMP4A, CHMP4B, CHMP4C,
CHMP5, CHMP6, CHMP7, CHN1, CHORDC1, CHP1, CHPF, CHPF2, CHPT1, CHRAC1, CHRM1, CHRNA1, CHRNA5, CHRNE, CHST12, CHST14, CHST15, CHST2, CHST3, CHSY1, CHTF18, CHTF8, CHTOP, CHUK, CHURC1,
CHURC1-FNTB, CIAO1, CIAO2A, CIAO2B, CIAO3, CIAPIN1, CIART, CIB1, CIB2, CIBAR2, CIC, CIDEC, CIITA, CILK1, CILP, CIMAP1C, CIMIP5, CINP, CIP2A, CIPC, CIRBP, CIROZ, CIRSR, CISD1, CISD2,
CISD3, CISH, CIT, CITED1, CITED2, CITED4, CIZ1, CKAP2, CKAP2L, CKAP5, CKLF, CKLF-CMTM1, CKS1B, CKS2, CLASP1, CLASP2, CLASRP, CLBA1, CLCC1, CLCF1, CLCN2, CLCN3, CLCN4, CLCN6, CLCN7,
CLCNKA, CLDN1, CLDN15, CLDN16, CLDN2, CLDN23, CLDN3, CLDN6, CLDN7, CLDND1, CLEC11A, CLEC16A, CLEC19A, CLEC1B, CLEC2D, CLGN, CLHC1, CLIC1, CLIC2, CLIC4, CLINT1, CLIP1, CLIP2, CLIP4, CLK1,
CLK2, CLK3, CLK4, CLN3, CLN5, CLN8, CLNS1A, CLOCK, CLP1, CLPB, CLPP, CLPTM1, CLPTM1L, CLPX, CLRN3, CLSPN, CLSTN3, CLTA, CLTB, CLTC, CLTCL1, CLU, CLUH, CLUL1, CLVS1,
CLYBL, CMBL, CMC1, CMC2, CMC4, CMPK1, CMPK2, CMSS1, CMTM4, CMTM7, CMTM8, CMTR1, CMTR2, CNBD2, CNBP, CNDP2, CNGA1, CNGA4, CNGB1, CNIH1, CNIH2, CNIH3, CNIH4, CNKSR2, CNKSR3,
CNN2, CNN3, CNNM2, CNNM3, CNNM4, CNOT1, CNOT10, CNOT11, CNOT12, CNOT2, CNOT3, CNOT4, CNOT6, CNOT6L, CNOT7, CNOT8, CNOT9, CNP, CNPPD1, CNPY2, CNPY3, CNPY4, CNRIP1, CNST, CNTD1,
CNTFR, CNTN1, CNTNAP1, CNTRL, COA1, COA3, COA4, COA5, COA6, COA7, COA8, COASY, COCH, COG1, COG2, COG3, COG4, COG5, COG7, COG8, COIL, COL12A1, COL13A1, COL16A1, COL1A1,
COL27A1, COL4A2, COL4A4, COL6A1, COL6A2, COL7A1, COL9A2, COLGALT1, COMMD1, COMMD10, COMMD2, COMMD3, COMMD3-BMI1, COMMD4, COMMD5, COMMD6, COMMD7, COMMD8, COMMD9, COMT, COMTD1, COP1, COPA, COPB1, COPB2,
COPE, COPG1, COPG2, COPS2, COPS4, COPS5, COPS6, COPS7A, COPS7B, COPS8, COPS9, COPZ1, COQ10A, COQ10B, COQ2, COQ3, COQ4, COQ5, COQ6, COQ7, COQ8A, COQ8B, COQ9, CORO1A, CORO1B,
CORO1C, CORO2A, CORO2B, CORO6, CORO7, COTL1, COX10, COX11, COX14, COX15, COX16, COX17, COX18, COX19, COX20, COX5A, COX5B, COX6A1, COX6B1, COX7A2L, COX7B, COX7C, COX8A, COXFA4, COXFA4L2,
COXFA4L3, CP, CPA4, CPA6, CPAP, CPD, CPEB1, CPEB2, CPEB3, CPEB4, CPED1, CPLANE2, CPM, CPNE1, CPNE2, CPNE3, CPNE4, CPNE5, CPNE7, CPOX, CPPED1, CPQ, CPSF1, CPSF2, CPSF3,
CPSF4, CPSF6, CPSF7, CPT1A, CPT1C, CPT2, CPTP, CPXM1, CPZ, CR1L, CRABP2, CRADD, CRAMP1, CRAT, CRB2, CRBN, CREB1, CREB3, CREB3L1, CREB3L2, CREB3L3, CREB3L4, CREB5, CREBBP, CREBL2,
CREBRF, CREBZF, CREG1, CREG2, CRELD1, CREM, CRHR1, CRIM1, CRIP1, CRIP3, CRIPAK, CRISPLD2, CRK, CRKL, CRLF3, CRLS1, CRNKL1, CROT, CRPPA, CRTAP, CRTC1, CRTC2, CRTC3, CRY1, CRY2,
CRYAB, CRYGS, CRYL1, CRYZ, CRYZL1, CS, CSE1L, CSF3, CSGALNACT2, CSHL1, CSK, CSKMT, CSNK1A1, CSNK1D, CSNK1E, CSNK1G1, CSNK1G2, CSNK1G3, CSNK2A1, CSNK2A2, CSNK2B, CSPG4, CSPP1, CSRNP1, CSRNP2,
CSRNP3, CSRP1, CST9, CSTB, CSTF1, CSTF2, CSTF2T, CSTPP1, CT55, CT83, CTBP2, CTC1, CTCF, CTCFL, CTDNEP1, CTDP1, CTDSP1, CTDSP2, CTDSPL, CTDSPL2, CTF1, CTH, CTHRC1, CTIF, CTNNA1,
CTNNA3, CTNNAL1, CTNNB1, CTNNBIP1, CTNNBL1, CTNS, CTPS1, CTR9, CTRB1, CTSA, CTSB, CTSC, CTSD, CTSL, CTSZ, CTTN, CTTNBP2, CTTNBP2NL, CTU1, CTU2, CTXN1, CTXN2, CUEDC1, CUEDC2, CUL1,
CUL2, CUL3, CUL4A, CUL4B, CUL5, CUL7, CUL9, CUTA, CUTC, CUX1, CWC15, CWC22, CWC25, CWC27, CWF19L1, CWF19L2, CXCL12, CXCL2, CXCL3, CXCL8, CXCR2, CXCR6, CXorf38, CXorf58, CXorf66,
CXXC1, CXXC4, CYB561, CYB561A3, CYB561D1, CYB561D2, CYB5A, CYB5B, CYB5D1, CYB5D2, CYB5R1, CYB5R3, CYB5R4, CYB5R5, CYBA, CYBC1, CYBRD1, CYC1, CYCS, CYLD, CYP11A1, CYP19A1, CYP1A1, CYP1B1, CYP20A1,
CYP24A1, CYP26A1, CYP26B1, CYP27A1, CYP2E1, CYP2R1, CYP39A1, CYP3A43, CYP3A5, CYP46A1, CYP4F11, CYP4F12, CYP4F3, CYP4V2, CYP51A1, CYREN, CYRIB, CYSRT1, CYTH1, CYTH3, CYTH4, CYTIP, CZIB, D2HGDH, DAAM1,
DAB1, DAB2, DACT1, DACT3, DAD1, DAGLA, DAGLB, DALRD3, DAND5, DAO, DAP, DAP3, DAPK2, DAPK3, DARS2, DAXX, DAZAP1, DBF4, DBF4B, DBI, DBNL, DBP, DBR1, DBT, DCAF1,
DCAF11, DCAF12, DCAF15, DCAF16, DCAF17, DCAF4, DCAF4L2, DCAF5, DCAF7, DCAF8, DCAKD, DCBLD1, DCBLD2, DCK, DCLRE1A, DCLRE1B, DCP1A, DCP1B, DCP2, DCPH1, DCSTAMP, DCTN1, DCTN2, DCTN3, DCTN4,
DCTN5, DCTN6, DCTPP1, DCUN1D2, DCUN1D3, DCUN1D4, DCUN1D5, DCXR, DDA1, DDAH1, DDB1, DDI2, DDIAS, DDIT3, DDIT4, DDIT4L, DDOST, DDR1, DDR2, DDRGK1, DDX1, DDX10, DDX17, DDX18, DDX19A,
DDX19B, DDX20, DDX21, DDX23, DDX24, DDX25, DDX27, DDX28, DDX31, DDX39A, DDX39B, DDX3X, DDX42, DDX46, DDX47, DDX49, DDX5, DDX50, DDX51, DDX52, DDX54, DDX55, DDX59, DDX6, DDX60L,
DEAF1, DECR1, DECR2, DEDD, DEDD2, DEF6, DEF8, DEFB121, DEK, DELE1, DENND10, DENND1B, DENND2A, DENND2B, DENND3, DENND4A, DENND4B, DENND4C, DENND5A, DENND5B, DENND6A, DENND6B, DENR, DEPDC1, DEPDC1B,
DEPDC4, DEPDC5, DEPDC7, DEPP1, DEPTOR, DERA, DERL1, DERL2, DERL3, DERPC, DESI1, DESI2, DET1, DEUP1, DEXI, DFFA, DFFB, DGAT1, DGAT2L6, DGCR2, DGCR6L, DGCR8, DGKA, DGKD, DGKE,
DGKG, DGKQ, DGUOK, DHCR24, DHCR7, DHDDS, DHDH, DHFR, DHFR2, DHODH, DHPS, DHRS1, DHRS11, DHRS12, DHRS13, DHRS3, DHRS4, DHTKD1, DHX15, DHX16, DHX29, DHX30, DHX33, DHX34, DHX35,
DHX36, DHX38, DHX40, DHX57, DHX58, DHX8, DHX9, DIABLO, DIAPH1, DIAPH3, DIDO1, DIMT1, DIO1, DIO2, DIP2A, DIP2B, DIP2C, DIPK1A, DIPK2A, DIRAS1, DIS3, DIS3L2, DISC1, DISP3, DIXDC1,
DKC1, DKFZp434P228, DKK1, DKKL1, DLAT, DLD, DLEU1, DLG1, DLG2, DLG4, DLG5, DLGAP5, DLL1, DLL3, DLL4, DLST, DLX1, DLX2, DLX3, DLX4, DLX6, DMAC2L, DMAP1, DMBX1, DMC1,
DMGDH, DMKN, DMPK, DMRTC2, DMTF1, DMTN, DMWD, DMXL1, DMXL2, DNA2, DNAAF1, DNAAF10, DNAAF11, DNAAF19, DNAAF2, DNAAF3, DNAAF4, DNAAF5, DNAAF6, DNAAF8, DNAAF9, DNAH11, DNAH2, DNAH7, DNAH8,
DNAH9, DNAI1, DNAI4, DNAI7, DNAJA1, DNAJA2, DNAJA3, DNAJB1, DNAJB11, DNAJB12, DNAJB14, DNAJB2, DNAJB4, DNAJB5, DNAJB9, DNAJC1, DNAJC10, DNAJC11, DNAJC13, DNAJC14, DNAJC16, DNAJC17, DNAJC19, DNAJC2, DNAJC22,
DNAJC24, DNAJC25, DNAJC25-GNG10, DNAJC27, DNAJC28, DNAJC3, DNAJC30, DNAJC4, DNAJC5, DNAJC7, DNAJC8, DNAL1, DNASE1, DNASE2, DNER, DNHD1, DNLZ, DNM1, DNM1L, DNM2, DNMT1, DNMT3A, DNMT3B, DNPH1, DNTTIP1,
DNTTIP2, DOC2A, DOCK11, DOCK4, DOCK5, DOCK7, DOCK8, DOCK9, DOHH, DOK1, DOK2, DOK7, DOLK, DOLPP1, DONSON, DOP1A, DOP1B, DOT1L, DPAGT1, DPCD, DPF1, DPF2, DPF3, DPH1, DPH2,
DPH3, DPH5, DPH6, DPH7, DPM1, DPM2, DPM3, DPP3, DPP7, DPP8, DPP9, DPY19L1, DPY19L2, DPY19L3, DPY19L4, DPY30, DPYSL3, DR1, DRAM1, DRAM2, DRAP1, DRAXIN, DRC10, DRC11, DRC11L,
DRC2, DRC3, DRC4, DRC7, DRC9, DRG1, DRG2, DROSHA, DSCAML1, DSCC1, DSCR4, DSCR8, DSE, DSN1, DSP, DST, DSTN, DSTYK, DTD1, DTL, DTNA, DTNBP1, DTWD1, DTWD2, DTYMK,
DUS1L, DUS2, DUS3L, DUS4L, DUSP1, DUSP10, DUSP11, DUSP12, DUSP13B, DUSP14, DUSP18, DUSP19, DUSP2, DUSP21, DUSP23, DUSP28, DUSP3, DUSP4, DUSP5, DUSP6, DUSP8, DUT, DUXB, DVL1, DVL2,
DVL3, DXO, DYNC1H1, DYNC1I1, DYNC1I2, DYNC1LI1, DYNC1LI2, DYNC2H1, DYNC2I1, DYNC2I2, DYNC2LI1, DYNLL1, DYNLL2, DYNLRB1, DYNLRB2, DYNLT1, DYNLT2, DYNLT2B, DYNLT3, DYNLT4, DYRK1A, DYRK1B, DYRK2, DYRK3, DYSF,
DZANK1, DZIP3, E2F1, E2F2, E2F3, E2F4, E2F5, E2F6, E2F7, E4F1, EAF1, EAF2, EAPP, EARS2, EBAG9, EBNA1BP2, EBPL, ECD, ECE1, ECE2, ECH1, ECHDC3, ECI1, ECI2, ECM1,
ECPAS, ECSIT, ECT2, EDC3, EDC4, EDEM1, EDEM2, EDEM3, EDF1, EDIL3, EDN1, EDN2, EDRF1, EEA1, EED, EEF1A1, EEF1AKMT1, EEF1AKMT2, EEF1AKMT3, EEF1AKMT4, EEF1AKMT4-ECE2, EEF1B2, EEF1D, EEF1E1, EEF1E1-BLOC1S5,
EEF1G, EEF2, EEF2K, EEFSEC, EEIG1, EEIG2, EEPD1, EFCAB10, EFCAB11, EFCAB12, EFCAB13, EFCAB14, EFCAB6, EFCAB7, EFEMP2, EFHB, EFHC1, EFHD2, EFL1, EFNA1, EFNA3, EFNA4, EFNA5, EFNB1, EFNB2,
EFR3A, EFR3B, EFTUD2, EGF, EGLN2, EGLN3, EGR1, EGR3, EHBP1, EHBP1L1, EHD1, EHD2, EHD3, EHD4, EHF, EHHADH, EHMT1, EHMT2, EI24, EID1, EID2, EID2B, EIF1, EIF1AD, EIF1AX,
EIF1B, EIF2A, EIF2AK1, EIF2AK2, EIF2AK3, EIF2AK4, EIF2B1, EIF2B2, EIF2B3, EIF2B4, EIF2B5, EIF2D, EIF2S1, EIF2S2, EIF2S3, EIF3A, EIF3B, EIF3D, EIF3E, EIF3G, EIF3H, EIF3J, EIF3K, EIF3L, EIF3M,
EIF4A1, EIF4A2, EIF4A3, EIF4B, EIF4E2, EIF4EBP1, EIF4EBP2, EIF4EBP3, EIF4ENIF1, EIF4G1, EIF4G2, EIF4G3, EIF4H, EIF5, EIF5A, EIF5A2, EIF5B, EIF6, EIPR1, ELAC1, ELAC2, ELAPOR1, ELAPOR2, ELAVL1, ELAVL2,
ELAVL3, ELF1, ELF2, ELF3, ELK1, ELK4, ELL, ELL2, ELL3, ELMOD2, ELN, ELOA, ELOB, ELOC, ELOF1, ELOVL1, ELOVL2, ELOVL4, ELOVL5, ELOVL6, ELP1, ELP2, ELP4, ELP5, ELP6,
EMC1, EMC10, EMC2, EMC3, EMC4, EMC6, EMC7, EMC8, EMC9, EMD, EME1, EME2, EMG1, EMILIN1, EML2, EML3, EML6, EMP1, EMP3, EMSY, EN1, EN2, ENAH, ENAM, ENC1,
ENDOD1, ENDOG, ENDOV, ENGASE, ENKD1, ENKUR, ENO1, ENO3, ENO4, ENOPH1, ENOSF1, ENPP1, ENPP3, ENSA, ENTPD3, ENTPD4, ENTPD5, ENTPD6, ENTPD7, ENTR1, ENTREP2, ENTREP3, ENY2, EOGT, EOLA1,
EOLA2, EP300, EP400, EP400P1, EPAS1, EPB41, EPB41L1, EPB41L4A, EPB41L4B, EPB41L5, EPC1, EPDR1, EPG5, EPHA2, EPHA3, EPHA7, EPHB3, EPHB4, EPHX1, EPHX2, EPM2AIP1, EPN1, EPOP, EPOR, EPPK1,
EPRS1, EPS15, EPS15L1, EPS8, EPS8L1, ERAL1, ERAP1, ERBB2, ERBIN, ERC1, ERCC1, ERCC2, ERCC3, ERCC4, ERCC5, ERCC6, ERCC6L, ERCC6L2, ERCC8, ERF, ERFE, ERFL, ERG28, ERGIC1, ERGIC2,
ERGIC3, ERH, ERI2, ERI3, ERICH5, ERICH6, ERLEC1, ERLIN2, ERMAP, ERMARD, ERMN, ERMP1, ERN1, ERO1B, ERP29, ERP44, ERRFI1, ERV3-1, ERVFRD-1, ERVK3-1, ESAM, ESCO1, ESCO2, ESD, ESF1,
ESPL1, ESPN, ESR2, ESRP2, ESRRA, ESS2, ESYT1, ESYT2, ETAA1, ETF1, ETFA, ETFB, ETFBKMT, ETFDH, ETFRF1, ETHE1, ETNK1, ETNPPL, ETS1, ETS2, ETV1, ETV2, ETV3, ETV4, ETV5,
ETV6, EVA1C, EVC, EVC2, EVI5, EVI5L, EVL, EWSR1, EXD1, EXD2, EXD3, EXO1, EXO5, EXOC1, EXOC2, EXOC3, EXOC3L1, EXOC3L2, EXOC3L4, EXOC4, EXOC5, EXOC6B, EXOC7, EXOC8, EXOG,
EXOSC1, EXOSC10, EXOSC3, EXOSC4, EXOSC5, EXOSC6, EXOSC7, EXOSC8, EXOSC9, EXT1, EXTL2, EYA3, EYS, EZH1, EZH2, EZR, F10, F11R, F2R, F2RL2, F2RL3, F3, F8, FA2H, FAABTP,
FAAP100, FAAP20, FAAP24, FABP6, FADD, FADS1, FADS2, FAF1, FAF2, FAH, FAHD1, FAHD2A, FAIM, FAM107B, FAM110A, FAM111A, FAM114A2, FAM117A, FAM117B, FAM120A, FAM120AOS, FAM120B, FAM120C, FAM124B, FAM131A,
FAM133B, FAM13A, FAM13B, FAM13C, FAM149B1, FAM156A, FAM161A, FAM161B, FAM162A, FAM168A, FAM168B, FAM171A2, FAM174A, FAM174B, FAM174C, FAM177A1, FAM178B, FAM185A, FAM187A, FAM193A, FAM193B, FAM199X, FAM204A, FAM20B, FAM216A,
FAM217B, FAM219A, FAM220A, FAM222A, FAM222B, FAM227B, FAM228B, FAM229B, FAM234A, FAM241A, FAM241B, FAM24B, FAM32A, FAM3A, FAM3C, FAM43A, FAM47E, FAM50B, FAM53A, FAM53B, FAM53C, FAM76A, FAM76B, FAM78A, FAM81A,
FAM89A, FAM89B, FAM8A1, FAM91A1, FAM9B, FAN1, FANCA, FANCB, FANCC, FANCD2, FANCE, FANCG, FANCI, FANCL, FANCM, FANK1, FAP, FAR1, FAR2, FARP1, FARP2, FARS2, FARSA, FAS, FASN,
FASTK, FASTKD1, FASTKD3, FASTKD4, FASTKD5, FAT1, FAU, FBF1, FBH1, FBL, FBRS, FBXL12, FBXL13, FBXL14, FBXL17, FBXL18, FBXL19, FBXL20, FBXL3, FBXL4, FBXL5, FBXL8, FBXL9P, FBXO11, FBXO15,
FBXO16, FBXO17, FBXO2, FBXO21, FBXO22, FBXO24, FBXO28, FBXO30, FBXO31, FBXO32, FBXO33, FBXO34, FBXO36, FBXO38, FBXO4, FBXO42, FBXO43, FBXO44, FBXO45, FBXO46, FBXO48, FBXO5, FBXO6, FBXO7, FBXW11,
FBXW2, FBXW5, FBXW7, FBXW8, FBXW9, FCF1, FCGR2A, FCGRT, FCHO1, FCHO2, FCHSD1, FCHSD2, FCMR, FCRL6, FCRLA, FCRLB, FDFT1, FDPS, FDX1, FDX2, FDXR, FECH, FEM1A, FEM1B, FEM1C,
FEN1, FER, FERMT1, FERMT2, FERMT3, FERRY3, FEZ1, FEZ2, FGA, FGD1, FGD2, FGD4, FGD6, FGF1, FGF11, FGF18, FGF2, FGF21, FGF22, FGF5, FGF8, FGF9, FGFR1, FGFR1OP2, FGFRL1,
FGGY, FGL1, FH, FHAD1, FHIP1B, FHIP2A, FHIP2B, FHIT, FHL1, FHL2, FHL3, FHOD1, FHOD3, FIBCD1, FIBP, FICD, FIG4, FIMP1, FIP1L1, FIRRM, FIS1, FITM2, FIZ1, FKBP10, FKBP14,
FKBP15, FKBP1A, FKBP2, FKBP3, FKBP7, FKBP8, FKBP9, FKBPL, FKRP, FKTN, FLAD1, FLCN, FLNA, FLNC, FLOT1, FLOT2, FLRT2, FLRT3, FLT3LG, FLVCR1, FLVCR2, FLYWCH1, FLYWCH2, FMC1, FMNL1,
FMNL2, FMO4, FMO5, FMR1, FN1, FN3K, FN3KRP, FNBP1, FNBP1L, FNBP4, FNDC3B, FNDC4, FNDC5, FNDC8, FNIP1, FNIP2, FNTB, FOCAD, FOLR3, FOS, FOSB, FOSL1, FOXA1, FOXA2, FOXA3,
FOXD1, FOXF1, FOXH1, FOXJ1, FOXJ3, FOXK1, FOXK2, FOXL1, FOXL2, FOXL2NB, FOXM1, FOXN2, FOXO1, FOXO3, FOXO4, FOXO6, FOXP4, FOXQ1, FOXRED1, FOXRED2, FOXS1, FPGS, FPGT, FRA10AC1, FRAS1,
FRAT1, FREM2, FRG1, FRMD3, FRMD4B, FRMD5, FRMD6, FRMD8, FRMPD1, FRRS1, FRS2, FRS3, FRYL, FSAF1, FSCN1, FSIP1, FST, FSTL3, FTH1, FTL, FTO, FTSJ1, FTSJ3, FUBP1, FUBP3,
FUCA1, FUCA2, FUNDC1, FUNDC2, FURIN, FUS, FUT2, FUT4, FUT8, FUZ, FXN, FXR2, FXYD3, FXYD5, FXYD7, FYB2, FYCO1, FYN, FYRD1, FYTTD1, FZD1, FZD2, FZD3, FZD4, FZD5,
FZD6, FZD7, FZD8, FZD9, FZR1, G0S2, G2E3, G3BP1, G3BP2, G6PC3, G6PD, GAA, GAB1, GAB2, GAB3, GABARAP, GABARAPL1, GABARAPL2, GABBR2, GABPA, GABPB1, GABPB2, GABRB3, GABRE, GABRQ,
GABRR3, GAD1, GADD45A, GADD45B, GADD45G, GADD45GIP1, GAK, GAL3ST4, GALC, GALE, GALK2, GALM, GALNS, GALNT10, GALNT11, GALNT4, GALNT5, GALNT7, GALNT9, GALNTL6, GALR2, GALT, GAMT, GAN, GANAB,
GANC, GAPDH, GAPVD1, GAR1, GAREM1, GAREM2, GARIN2, GARIN5A, GARNL3, GARRE1, GARS1, GART, GAS1, GAS2, GAS2L1, GAS6, GAS7, GAST, GATA1, GATA5, GATA6, GATAD1, GATAD2A, GATAD2B, GATB,
GATC, GATD1, GATM, GBA1, GBA2, GBE1, GBF1, GBGT1, GCA, GCAT, GCC2, GCDH, GCFC2, GCH1, GCHFR, GCKR, GCLC, GCLM, GCN1, GCNT2, GCNT3, GCSH, GDA, GDAP2, GDE1,
GDF11, GDF15, GDF2, GDF5, GDF9, GDNF, GDPD1, GDPD3, GDPD4, GDPD5, GDPGP1, GEM, GEMIN2, GEMIN5, GEMIN6, GEMIN7, GEMIN8, GEN1, GET1, GET3, GET4, GFER, GFI1B, GFM1, GFM2,
GFOD1, GFOD2, GFPT1, GFPT2, GFRA2, GFUS, GFY, GGA1, GGA2, GGA3, GGCT, GGCX, GGH, GGN, GGNBP2, GGT1, GGT7, GH1, GH2, GHDC, GHITM, GHR, GHRL, GID4, GID8,
GIGYF1, GIGYF2, GIMAP8, GIN1, GINM1, GINS1, GINS3, GINS4, GIPC1, GIPC2, GIPR, GIT1, GIT2, GJA3, GJC1, GJC2, GK, GK5, GKAP1, GLA, GLB1, GLB1L, GLCCI1, GLCE, GLDN,
GLE1, GLG1, GLI1, GLI4, GLIPR1, GLIPR1L1, GLIPR1L2, GLIS1, GLIS2, GLMN, GLO1, GLOD4, GLRX, GLRX3, GLRX5, GLS, GLT8D1, GLT8D2, GLTP, GLUD1, GLUL, GLYAT, GLYATL2, GLYCTK, GLYR1,
GMCL1, GMDS, GMEB1, GMEB2, GMFB, GMFG, GMIP, GMNC, GMNN, GMPPA, GMPPB, GMPR, GMPR2, GMPS, GNA11, GNA12, GNA13, GNAI1, GNAI2, GNAI3, GNAL, GNAQ, GNAS, GNAT1, GNAT2,
GNAZ, GNB1, GNB1L, GNB2, GNB5, GNE, GNG10, GNG12, GNG3, GNG4, GNG5, GNG7, GNL1, GNL2, GNL3, GNPAT, GNPDA1, GNPDA2, GNPNAT1, GNPTAB, GNPTG, GNS, GOLGA1, GOLGA2, GOLGA3,
GOLGA4, GOLGA5, GOLGA7, GOLGA7B, GOLGA8A, GOLGB1, GOLIM4, GOLM2, GOLPH3, GOLPH3L, GOLT1A, GOLT1B, GON4L, GON7, GOPC, GORAB, GORASP2, GOSR1, GOSR2, GOT1, GOT2, GP1BB, GP6, GPAA1, GPALPP1,
GPAM, GPANK1, GPAT3, GPAT4, GPATCH11, GPATCH2L, GPATCH3, GPATCH4, GPATCH8, GPBAR1, GPBP1, GPBP1L1, GPC1, GPC2, GPC5, GPCPD1, GPD2, GPHRA, GPI, GPKOW, GPN1, GPN2, GPN3, GPNMB, GPR107
